FBRS (Homo sapiens): relations recorded in curated interaction databases

FBRS interacts with AGBL5 (BioGRID) [PMID 24981860]; ALG13 (BioGRID) [PMID 29395067]; AR (IntAct/BioGRID) [PMID 33640491]; ATN1 (DIP) [PMID 25519132]; AUTS2 (IntAct/DIP/BioGRID) [PMID 25519132]; BCOR (BioGRID) [PMID 24981860]; BCORL1 (BioGRID) [PMID 24981860]; BMI1 (BioGRID) [PMID 24981860]; CBX2 (BioGRID) [PMID 24981860]; CBX3 (BioGRID) [PMID 24981860]; CBX4 (IntAct/BioGRID) [PMID 24981860, 27705803]; CBX6 (BioGRID) [PMID 33961781]; CBX8 (IntAct/BioGRID) [PMID 24981860, 27705803]; CSNK2A1 (IntAct/DIP/BioGRID) [PMID 24981860, 25519132, 25852190, 27705803, 32707033, 33961781 and 2 more]; CSNK2A2 (IntAct/DIP/BioGRID) [PMID 23455922, 24981860, 25519132, 26186194, 27705803, 28514442 and 4 more]; CSNK2A3 (BioGRID) [PMID 36736316]; CSNK2B (DIP/BioGRID) [PMID 24981860, 25519132, 33961781, 35271311]; CTBP1 (IntAct) [PMID 35016035]; DCAF7 (IntAct/DIP/BioGRID) [PMID 25519132, 27705803, 28514442, 33961781, 35016035, 37689310]; E2F6 (BioGRID) [PMID 24981860]; EGLN3 (BioGRID) [PMID 26972000]; EP300 (DIP) [PMID 25519132]; ERG (IntAct/BioGRID) [PMID 35140242]; ESR2 (BioGRID) [PMID 29509190]; EWSR1 (BioGRID) [PMID 24999758].
FBRS interacts with FANCD2OS (BioGRID) [PMID 33961781]; FEV (IntAct/BioGRID) [PMID 35140242]; FOXI1 (IntAct/BioGRID) [PMID 35140242]; GATA1 (IntAct/BioGRID) [PMID 35140242]; GATA2 (IntAct/BioGRID) [PMID 35140242]; HDAC1 (BioGRID) [PMID 34709266]; HELZ (IntAct/BioGRID) [PMID 27173435]; IRF4 (IntAct/BioGRID) [PMID 35140242]; KCTD17 (BioGRID) [PMID 33961781]; KDF1 (BioGRID) [PMID 32239614]; KDM1A (BioGRID) [PMID 34709266]; KDM2B (BioGRID) [PMID 24981860]; KLF15 (IntAct/BioGRID) [PMID 35140242]; KLF3 (IntAct/BioGRID) [PMID 35140242]; KLF8 (IntAct/BioGRID) [PMID 35140242]; KRTAP13-2 (BioGRID) [PMID 33961781]; L3MBTL2 (BioGRID) [PMID 24981860]; MARF1 (IntAct/BioGRID) [PMID 27173435]; MBLAC2 (IntAct/BioGRID) [PMID 28514442, 33961781]; MED23 (IntAct/BioGRID) [PMID 25281560]; MGA (BioGRID) [PMID 24981860]; MYC (BioGRID) [PMID 30415952]; MYCL (IntAct/BioGRID) [PMID 28514442]; NFIB (IntAct/BioGRID) [PMID 35140242]; NFIC (IntAct/BioGRID) [PMID 35140242].
FBRS interacts with NR3C1 (BioGRID) [PMID 31182584]; NUP35 (BioGRID) [PMID 32344865]; P4HA3 (IntAct/BioGRID) [PMID 28514442, 33961781]; PAX6 (IntAct/BioGRID) [PMID 35140242]; PAX7 (IntAct/BioGRID) [PMID 35140242]; PAX9 (IntAct/BioGRID) [PMID 35140242]; PCGF1 (BioGRID) [PMID 24981860]; PCGF2 (BioGRID) [PMID 24981860]; PCGF3 (IntAct/DIP/BioGRID) [PMID 22325352, 24981860, 25519132, 27173435, 27705803]; PCGF5 (IntAct/DIP/BioGRID) [PMID 22325352, 24981860, 25519132, 26186194, 27705803, 28514442 and 1 more]; PCGF6 (IntAct/DIP/BioGRID) [PMID 24981860, 25519132, 27705803, 28514442, 33961781]; PGK1 (BioGRID) [PMID 24981860]; PHC1 (BioGRID) [PMID 24981860]; PHC2 (BioGRID) [PMID 24981860]; PHC3 (BioGRID) [PMID 24981860]; PHF21A (BioGRID) [PMID 34709266]; PRPF31 (IntAct/BioGRID) [PMID 28514442, 33961781]; RBM14 (DIP) [PMID 25519132]; RCOR1 (BioGRID) [PMID 34709266]; RERE (DIP) [PMID 25519132]; RING1 (IntAct/DIP/BioGRID) [PMID 24981860, 25519132, 27705803]; RNF2 (IntAct/DIP/BioGRID) [PMID 22325352, 24457600, 24981860, 25519132, 26496610, 27705803]; RNF4 (BioGRID) [PMID 29180619]; RPL30 (BioGRID) [PMID 24981860]; RYBP (IntAct/DIP/BioGRID) [PMID 22325352, 24981860, 25519132, 26186194, 27705803, 28514442 and 2 more].
FBRS interacts with SCMH1 (BioGRID) [PMID 24981860]; SIRT6 (BioGRID) [PMID 34244565]; SKP1 (BioGRID) [PMID 24981860]; SOWAHA (IntAct/BioGRID) [PMID 27173435]; SOX17 (IntAct/BioGRID) [PMID 35140242]; SOX2 (IntAct/BioGRID) [PMID 35140242]; SOX6 (IntAct/BioGRID) [PMID 35140242]; SOX7 (IntAct) [PMID 35016035]; SP7 (IntAct/BioGRID) [PMID 35140242]; STK17A (BioGRID) [PMID 36736316]; STK17B (BioGRID) [PMID 36736316]; TAF1 (BioGRID) [PMID 31753913]; TBR1 (IntAct/BioGRID) [PMID 35140242]; TBXT (IntAct/BioGRID) [PMID 35140242]; TIPARP (BioGRID) [PMID 35439318]; TLE3 (DIP/BioGRID) [PMID 25519132, 37689310]; TLX1 (IntAct/BioGRID) [PMID 35140242]; TLX2 (IntAct/BioGRID) [PMID 35140242]; TLX3 (IntAct/BioGRID) [PMID 35140242]; TNRC6B (BioGRID) [PMID 24778252]; TOP3B (BioGRID) [PMID 35748872]; UBE2E3 (IntAct/BioGRID) [PMID 28514442]; WDR5 (DIP) [PMID 25519132]; WWOX (BioGRID) [PMID 24550385]; XPO1 (BioGRID) [PMID 26673895].
FBRS interacts with YAF2 (IntAct/DIP/BioGRID) [PMID 22325352, 24981860, 25519132, 27705803, 28514442, 33961781]; ZNF608 (DIP) [PMID 25519132]; ZNF609 (DIP) [PMID 25519132].